Organism: Homo sapiens
Source: Enrichr library InterPro Domains 2019
Set type: genes whose proteins contain a domain or belong to a family
Resource: https://www.ebi.ac.uk/interpro/

Genes (9):
- IRF1 (interferon regulatory factor 1)
- IRF2 (interferon regulatory factor 2)
- IRF3 (interferon regulatory factor 3)
- IRF4 (interferon regulatory factor 4)
- IRF5 (interferon regulatory factor 5)
- IRF6 (interferon regulatory factor 6)
- IRF7 (interferon regulatory factor 7)
- IRF8 (interferon regulatory factor 8)
- IRF9 (interferon regulatory factor 9)

Set: Interferon regulatory factor DNA-binding domain
